Campomelic Dysplasia with Autosomal Sex Reversal
Rattus norvegicus, Rat Genome Database disease ontology annotations

Identifier: DOID:9003184
Parent terms: is a campomelic dysplasia; is a disorder of sexual development
Evidence codes: ISO sequence orthology

Genes annotated directly (1):
- Sox9 (SRY-box transcription factor 9): ISO from ClinVar PMID:11323423
